kinetochore organization
Danio rerio, Gene Ontology annotations

A process that is carried out at the cellular level which results in the assembly, arrangement of constituent parts, or disassembly of the kinetochore, a multisubunit complex that is located at the centromeric region of DNA and provides an attachment point for the spindle microtubules.

Identifier: GO:0051383
Synonyms: kinetochore organisation
Parent terms: is a chromosome organization
Child terms with annotated genes: kinetochore assembly (12)
Aspect: biological process
Evidence codes: IBA biological aspect of ancestor

Genes annotated directly (1):
- nuf2 (UF2 component of NDC80 kinetochore complex): involved in, IBA

Further genes annotated to more specific terms (12):
- oip5 (opa interacting protein 5)
- cenpw (centromere protein W)
- cenpp (centromere protein P)
- cenpt (centromere protein T)
- kntc1 (kinetochore associated 1)
- cenpx (centromere protein X)
- si:ch211-161h7.4 (si:ch211-161h7.4)
- nasp (nuclear autoantigenic sperm protein (histone-binding))
- cenpi (centromere protein I)
- cenpk (centromere protein K)
- itgb3bp (integrin subunit beta 3 binding protein)
- cenpo (centromere protein O)
